# negative regulation of double-strand break repair via homologous recombination

Organism: Sus scrofa
Source: Gene Ontology annotations
Aspect: biological process
Evidence codes: IBA biological aspect of ancestor; IEA electronic annotation; ISS sequence or structural similarity

Any process that stops, prevents, or reduces the frequency, rate or extent of double-strand break repair via homologous recombination.

Genes annotated directly (3):
- FANCB (FA complementation group B): involved in, IBA
- PMCH (pro-melanin concentrating hormone): involved in, IEA; IBA
- CGAS (cyclic GMP-AMP synthase): involved in, ISS; IBA; IEA

Genes annotated directly: involved in, IEA (17):
RADX, SHLD2, MAGEF1, UBQLN4, SMCHD1, SENP3, MAD2L2, POLQ, KAT5, FBH1, FIGNL1, KMT5A, TP53BP1, PLK1, ABL1, RIF1, FIRRM

Genes annotated directly: involved in, IBA; IEA (4):
HELB, SHLD1, SHLD3, KLHL15

Identifier: GO:2000042
Synonyms: negative regulation of HDR; negative regulation of homologous recombinational repair; negative regulation of homology-directed repair; negative regulation of HRR; negative regulation of Rad51-dependent recombinational repair; negative regulation of Rhp51-dependent recombinational repair
Parent terms: is a regulation of double-strand break repair via homologous recombination; is a negative regulation of DNA recombination; is a negative regulation of double-strand break repair
Regulates: negatively regulates double-strand break repair via homologous recombination
